Organism: Caenorhabditis elegans
Source: WormEnrichr library GO Cellular Component AutoRIF Predicted zscore
Set type: genes predicted for the term from their co-expression with genes already linked to it

Genes (200):
mys-2, egl-27, ced-4, ten-1, D1044.6, lst-6, smc-3, mep-1, rgr-1, ulp-2, unc-71, F19B10.5, trr-1, znf-236, F26G1.1, let-765, rbm-26, gldr-2, vab-1, rsa-2, cnk-1, tra-2, npp-6, pig-1, tbc-20,
top-2, lat-1, srgp-1, sur-2, swsn-4, T26A5.6, imb-3, dpy-28, gsox-1, gon-4, pqn-59, mcd-1, hda-1, lin-13, brf-1, unc-84, mex-5, hmp-1, mtm-3, gex-3, sop-3, gex-2, let-418, sumv-1, tol-1,
mel-28, F31A3.5, scc-1, tlk-1, jmjd-2, zyg-9, prp-8, citk-2, hsr-9, mre-11, tam-1, cyk-4, W04A8.6, F41H10.3, nfi-1, fzr-1, taf-2, rig-4, cnt-2, gon-14, emb-5, Y77E11A.7, trpp-9, npp-8, let-711,
capg-1, baz-2, coh-1, trcs-2, tres-1, meg-2, ztf-8, ccr-4, depd-5, pole-1, hmp-2, pqe-1, ttc-17, Y48G1C.8, mrck-1, spr-5, swsn-1, phf-10, smc-4, sup-17, asd-1, grld-1, athp-1, pup-2, mig-38,
set-14, K10C3.4, pbrm-1, htz-1, ced-9, wnk-1, par-3, B0511.12, maco-1, apc-17, tmem-131, ing-3, aap-1, tsct-2, C32D5.10, hrpa-1, npp-14, sin-3, ppm-1.D, swsn-7, cam-1, ssl-1, dog-1, hcp-6, cdc-25.2,
Y79H2A.3, csk-1, C50B6.3, hrpu-1, rbr-2, nhl-2, nurf-1, taf-1, C50F2.2, csb-1, Y50D7A.8, sec-5, pqn-65, plk-1, cmtr-1, npp-21, set-16, sftb-1, src-1, tbck-1, lex-1, Y50D4C.6, athp-2, mbk-2, vps-15,
F23H11.2, cbp-1, ints-2, lin-36, npp-3, met-2, K09E3.7, snrp-200, icp-1, mes-4, inx-3, isw-1, npp-7, spat-3, citk-1, panl-3, rme-6, vps-50, let-526, bltp-2, ubr-5, glp-1, rha-1, xpo-1, lem-4,
pqn-20, chd-7, ama-1, algn-9, clk-2, mcm-2, hrpr-1, apr-1, cip-2A, gei-6, chd-3, crml-1, clh-5, npp-10, pqn-87, spt-5, tim-1, him-1, nrd-1, pis-1, scc-3, snpc-4, ani-1, unc-40, attf-3

Gene list: nucleolus (GO:0005730)
